Mucosal addressin cell adhesion molecule 1 (MADCAM1)
Therapeutic Target Database, clinical trial target

Gene: MADCAM1
Synonyms: hMAdCAM-1; MAdCAM-1; MADCAM1
Function: Cell adhesion leukocyte receptor expressed by mucosal venules, helps to direct lymphocyte traffic into mucosal tissues including the Peyer patches and the intestinal lamina propria. It can bind both integrin alpha-4/beta-7 and L-selectin, regulating both the passage and retention of leukocytes. Isoform 2, lacking the mucin-like domain, may be specialized in supporting integrin alpha-4/beta-7-dependent adhesion strengthening, independent of L- selectin binding.

Drugs by highest clinical status
Phase 3: SHP647 (inhibitor)
Phase 2: SCH-527123
